Gene list: USF1_HepG2_hg19_2 (part 1 of 3)
Species: Homo sapiens
Database: Harmonizome dataset ENCODE Transcription Factor Binding Site Profiles
Set type: transcription factor binding site profile
Association: gene-transcription factor binding site profile associations by binding of transcription factor near transcription start site of gene in cell line
Measurement: transcription factor DNA-binding by ChIP-seq

Genes (6077):
A1BG, A1BG-AS1, AACS, AAMP, AAR2, AARS1, AASDHPPT, AATF, ABCA1, ABCA17P, ABCA3, ABCB6, ABCB7, ABCB8, ABCC1, ABCC2, ABCC3, ABCC6, ABCC6P1, ABCC6P2, ABCD1, ABCF2, ABCF3, ABCG2, ABHD14A,
ABHD14A-ACY1, ABHD14B, ABHD17B, ABHD17C, ABHD18, ABHD2, ABHD4, ABHD6, ABHD8, ABI3BP, ABL1, ABRACL, ACAA1, ACAD9, ACADM, ACADSB, ACAP2, ACAP3, ACAT1, ACAT2, ACBD6, ACCS, ACHE, ACLY, ACO2,
ACOT1, ACOT11, ACOT13, ACOT2, ACOT7, ACOT9, ACOX1, ACP1, ACP5, ACP7, ACR, ACSF2, ACSF3, ACSL3, ACSM2A, ACSM2B, ACSM5, ACSS2, ACSS3, ACTG1, ACTL8, ACTMAP, ACTN1, ACTN2, ACTR3B,
ACTR5, ACVR1B, ACVR2B, ACY1, ACY3, ACYP2, ADAD1, ADAM10, ADAM11, ADAM22, ADAMTS17, ADAMTS6, ADAMTSL2, ADAMTSL4, ADAR, ADARB2-AS1, ADAT2, ADAT3, ADCK1, ADCK5, ADGRA1, ADGRA3, ADGRF4, ADH1B, ADHFE1,
ADIPOR2, ADIRF, ADISSP, ADK, ADM2, ADNP, ADNP2, ADO, ADORA1, ADRA2B, ADSL, ADSS2, AEBP2, AEN, AFAP1, AFF4, AFG1L, AFG2B, AFG3L1P, AFG3L2, AFMID, AGA, AGAP3, AGAP4, AGAP5,
AGAP6, AGAP7P, AGAP9, AGBL5, AGFG2, AGK, AGL, AGMAT, AGO2, AGPAT1, AGPAT3, AGPAT5, AGT, AGTPBP1, AGTRAP, AGXT2, AHCY, AHCYL2, AHDC1, AHR, AHSA2P, AIDA, AIMP2, AIRIM, AJUBA,
AK4, AK9, AKAP1, AKAP10, AKAP11, AKAP13, AKAP17A, AKAP19, AKAP8, AKR1A1, AKR1C1, AKR1C2, AKR1C3, AKR7A2, AKT1S1, ALB, ALCAM, ALDH16A1, ALDH18A1, ALDH1B1, ALDH1L1, ALDH1L2, ALDH3A2, ALDH3B1, ALDH3B2,
ALDH4A1, ALDH5A1, ALDH6A1, ALDH8A1, ALDH9A1, ALDOC, ALG1, ALG10, ALG10B, ALG12, ALG3, ALG5, ALKAL2, ALKBH2, ALKBH4, ALKBH5, ALKBH8, ALMS1, ALMS1P1, ALOXE3, ALPK3, ALPL, ALS2, ALX1, AMDHD1,
AMDHD2, AMHR2, AMMECR1L, AMN, AMN1, AMPD2, AMZ2, AMZ2P1, ANAPC1, ANAPC13, ANAPC5, ANAPC7, ANG, ANGEL1, ANGPTL2, ANGPTL8, ANK2, ANKHD1, ANKHD1-EIF4EBP3, ANKRA2, ANKRD10, ANKRD12, ANKRD13A, ANKRD13B, ANKRD13D,
ANKRD17, ANKRD18A, ANKRD20A1, ANKRD20A11P, ANKRD20A2P, ANKRD20A3P, ANKRD20A4P, ANKRD20A5P, ANKRD20A8P, ANKRD24, ANKRD27, ANKRD30BL, ANKRD31, ANKRD33, ANKRD36, ANKRD36B, ANKRD37, ANKRD40, ANKRD40CL, ANKRD49, ANKRD50, ANKRD53, ANKRD54, ANKRD55, ANKRD6,
ANKRD65, ANKS1A, ANKZF1, ANLN, ANO10, ANO6, ANO9, ANP32B, ANP32E, ANXA4, ANXA5, ANXA6, ANXA7, ANXA9, AOC4P, AOPEP, AOX1, AP1AR, AP1G1, AP1G2, AP1M1, AP1S2, AP2A2, AP2M1, AP3D1,
AP3M1, AP3M2, AP3S2, AP4M1, AP5S1, AP5Z1, APBB2, APEH, APEX1, APH1A, APIP, APLN, APMAP, APOA2, APOA5, APOB, APOBEC3C, APOBEC3F, APOC1, APOC1P1, APOC3, APOE, APOL1, APOL2, APOL4,
APOL6, APP, APRT, AQP12B, AQP7, AQP7P1, AQP7P3, AQP8, ARAP1, ARF4, ARF6, ARFGEF1, ARFGEF2, ARFGEF3, ARFRP1, ARHGAP1, ARHGAP11A, ARHGAP11B, ARHGAP12, ARHGAP27, ARHGAP45, ARHGDIA, ARHGEF12, ARHGEF16, ARHGEF28,
ARHGEF3, ARHGEF35, ARHGEF5, ARID3A, ARIH1, ARIH2, ARIH2OS, ARL17A, ARL2, ARL2-SNX15, ARL3, ARL5A, ARL5B, ARL6IP1, ARL8B, ARMC1, ARMC10, ARMC6, ARMC8, ARMC9, ARMCX3, ARMCX6, ARMH1, ARMH3, ARNT,
ARPC1B, ARPC5, ARRB1, ARRB2, ARRDC2, ARRDC3, ARRDC4, ARSA, ARSB, ARSG, ARSK, ART5, ARV1, ARX, ASAH1, ASAH2B, ASAP1, ASB13, ASB2, ASB7, ASB9, ASB9P1, ASCC2, ASF1A, ASF1B,
ASGR1, ASGR2, ASMTL-AS1, ASPH, ASPHD1, ASPM, ASPNAT, ASPSCR1, ASS1, ASXL2, ATAD2B, ATAD3A, ATAD3B, ATF1, ATF2, ATF4, ATF5, ATF6B, ATF7, ATF7IP, ATF7IP2, ATG14, ATG2A, ATG2B, ATG3,
ATG4C, ATG5, ATG9A, ATIC, ATL2, ATM, ATOH7, ATOH8, ATOSA, ATOSB, ATP1A1, ATP1A2, ATP1B1, ATP2A2, ATP2C2, ATP5F1D, ATP5F1E, ATP5MC1, ATP5ME, ATP5MF, ATP5MF-PTCD1, ATP5PB, ATP5PD, ATP6AP1, ATP6AP2,
ATP6V0A1, ATP6V0B, ATP6V0C, ATP6V0D1, ATP6V0E1, ATP6V0E2, ATP6V1A, ATP6V1B2, ATP6V1C1, ATP6V1D, ATP6V1E1, ATP6V1G1, ATP6V1H, ATP7A, ATP8B1, ATP9B, ATPAF2, ATRAID, ATXN1L, ATXN2, ATXN2L, ATXN3, AUP1, AURKAIP1, AURKB,
AUTS2, AVEN, AVL9, AVPI1, AXIN2, AZGP1P1, B3GALNT2, B3GALT6, B3GAT2, B3GAT3, B3GNT1, B3GNT2, B3GNT3, B3GNT9, B4GALNT3, B4GALT2, B4GALT3, B4GALT4, B4GALT7, BABAM1, BABAM2, BACC1, BACE1, BAG1, BAG4,
BANP, BAP1, BATF2, BATF3, BAX, BAZ1B, BBC3, BBS9, BCAM, BCAP31, BCAS3, BCAS4, BCAT1, BCKDHA, BCL2L11, BCL2L2, BCL2L2-PABPN1, BCL6, BCL6B, BCL7A, BCL7B, BCL7C, BCOR, BCRP3, BCS1L,
BEND3, BEX1, BEX2, BEX3, BEX4, BFAR, BHLHA15, BHLHE40, BHLHE41, BICC1, BICDL1, BID, BIRC2, BIRC6, BIRC7, BIVM, BKGD, BLM, BLOC1S1, BLOC1S1-RDH5, BLOC1S3, BLOC1S6, BLTP2, BMF, BMI1,
BMP2K, BMP4, BMS1P1, BNIP1, BNIP3, BNIP3L, BOD1, BOD1L1, BOK, BOK-AS1, BOLA1, BOLA2, BOLA2B, BOP1, BORCS6, BORCS8, BORCS8-MEF2B, BPIFB1, BPIFB2, BPNT1, BPTF, BRCA2, BRD10, BRD9, BRF1,
BRI3, BRME1, BROX, BRPF1, BRSK2, BRWD1, BRWD1-AS1, BSG, BST2, BTBD7, BTC, BTF3, BTF3L4, BTG1, BTN3A2, BUB3, BUD23, BYSL, C10orf53, C10orf95, C11orf68, C11orf91, C11orf96, C12orf43, C12orf76,
C14orf132, C14orf93, C15orf40, C15orf61, C16orf86, C16orf95, C16orf96, C18ORF21, C19orf12, C19orf25, C19orf44, C19orf47, C19orf48P, C19orf73, C1D, C1orf174, C1orf198, C1QBP, C1QL2, C1QTNF2, C20orf96, C22orf39, C2CD2, C2CD4A, C2CD4C,
C2orf42, C2orf76, C2orf78, C3, C3orf18, C3orf80, C4orf46, C5AR2, C5orf22, C5orf63, C6orf132, C6orf52, C6orf89, C7orf25, C8G, C9orf163, C9orf43, C9orf50, C9orf78, C9orf85, CA14, CA5A, CA5BP1, CABIN1, CABLES1,
CABLES2, CACFD1, CACNA1G, CACNA1I, CACUL1, CACYBP, CAD, CADPS2, CAGE1, CAHM, CALCOCO1, CALCOCO2, CALHM1, CALM1, CALR, CALR3, CAMK1, CAMK1D, CAMK2D, CAMK2N2, CAMKK1, CAMLG, CAMSAP2, CAMTA1, CAMTA2,
CAND1, CANX, CAP1, CAPN1, CAPN10, CAPN7, CAPRIN2, CAPZA2, CARF, CARMN, CARS2, CASC2, CASD1, CASP6, CASP8, CASP9, CASTOR2, CASTOR3P, CATIP, CATSPER2, CATSPER2P1, CATSPERD, CATSPERG, CBARP, CBFA2T2,
CBLC, CBLN3, CBR1, CBX1, CBX3P2, CBX5, CBX6, CBX8, CC2D1A, CC2D1B, CCAR1, CCDC107, CCDC124, CCDC126, CCDC137, CCDC144A, CCDC144BP, CCDC144CP, CCDC146, CCDC148, CCDC15, CCDC159, CCDC163, CCDC167, CCDC18,
CCDC180, CCDC191, CCDC197, CCDC25, CCDC32, CCDC38, CCDC40, CCDC43, CCDC47, CCDC51, CCDC57, CCDC6, CCDC61, CCDC69, CCDC74A, CCDC74B, CCDC78, CCDC86, CCDC88C, CCDC9, CCDC97, CCL15, CCL20, CCL24, CCNB1,
CCNB2, CCND3, CCNDBP1, CCNE2, CCNF, CCNG2, CCNJ, CCNL1, CCNL2, CCNT1, CCNT2, CCNYL1, CCT3, CCT6A2P, CCT6A3P, CCZ1, CCZ1B, CD164, CD248, CD2BP2, CD302, CD320, CD46, CD63, CD68,
CD7, CD8A, CDC16, CDC25C, CDC34, CDC37, CDC42EP1, CDC42EP4, CDC50A, CDC50CP, CDCA2, CDCA3, CDCA4, CDCA8, CDH1, CDH15, CDH24, CDIN1, CDIP1, CDIPT, CDK1, CDK10, CDK11A, CDK11B, CDK17,
CDK20, CDK2AP1, CDK4, CDK5, CDK5R1, CDK5RAP1, CDK5RAP2, CDK5RAP3, CDK6, CDK7, CDK8, CDKL1, CDKN1B, CDKN2A, CDKN2B, CDKN2B-AS1, CDKN2C, CDKN2D, CDNF, CDRT15P3, CDT1, CDV3, CEACAM1, CEACAM3, CEACAM6,
CEBPA, CEBPB, CECR3, CEL, CELP, CELSR3, CEMP1, CENPBD1P, CENPC, CENPE, CENPF, CENPI, CENPM, CENPN, CENPP, CENPT, CENPU, CENPV, CEP104, CEP120, CEP131, CEP162, CEP170B, CEP192, CEP20,
CEP250, CEP295, CEP57, CEP63, CEP83, CEP89, CEP95, CERCAM, CERK, CERS1, CERS5, CERS6, CES1, CES2, CFAP20, CFAP418, CFAP52, CFAP57, CFDP1, CFL1, CFL2, CFLAR-AS1, CGN, CGREF1, CHAF1A,
CHAMP1, CHCHD1, CHCHD10, CHCHD2, CHCHD3, CHD2, CHD4, CHD9, CHEK1, CHEK2, CHEK2P2, CHFR, CHIC1, CHIC2, CHID1, CHKA, CHKB, CHKB-CPT1B, CHLSN, CHM, CHMP1B, CHMP2B, CHMP3, CHMP4A, CHMP4C,
CHMP5, CHRD, CHRFAM7A, CHST12, CHST13, CHST15, CHSY1, CHTF18, CHTF8, CIAO1, CIAO2A, CIAO2B, CIAO3, CIAPIN1, CIART, CIB1, CIBAR1, CIBAR1-DT, CIC, CILK1, CIMAP1B, CIMAP3, CIPC, CIRBP, CIRBP-AS1,
CISD1, CISD2, CITED2, CKAP5, CKMT1A, CKMT1B, CKMT2, CKS2, CLASP1, CLCF1, CLCN2, CLCN4, CLCN5, CLCN6, CLCN7, CLDN12, CLDN19, CLDN7, CLDN9, CLEC18A, CLEC18B, CLEC18C, CLHC1, CLIC4, CLINT1,
CLIP2, CLIP4, CLK1, CLK2, CLK4, CLN3, CLN5, CLN6, CLN8, CLNS1A, CLOCK, CLP1, CLPSL2, CLPX, CLRN2, CLSTN2, CLTA, CLTC, CLUH, CLUL1, CMC2, CMIP, CMPK1, CMTM7, CMTM8,
CMTR2, CNBD2, CNBP, CNDP2, CNIH4, CNN3, CNNM1, CNNM2, CNNM4, CNOT4, CNOT8, CNOT9, CNPPD1, CNPY2, CNPY3, CNST, CNTN2, CNTNAP3, CNTNAP3B, COA4, COA5, COA6, COA7, COASY, COBLL1,
COG1, COG5, COG8, COIL, COL18A1, COL18A1-AS1, COL26A1, COL6A4P1, COL9A3, COMMD1, COMMD10, COMMD3, COMMD3-BMI1, COMMD4, COMMD5, COMMD6, COMMD8, COMMD9, COMT, COMTD1, COPE, COPRS, COPS2, COPS3, COPS7A,
COPS7B, COPS9, COPZ1, COQ10A, COQ4, COQ7, COQ8A, COQ9, CORO1B, CORO1C, CORO2A, CORO7, CORO7-PAM16, COX11, COX14, COX20, COX5A, COX7A2, COX7A2L, COX7C, COX8A, COXFA4L3, CPEB1, CPEB4, CPLANE2,
CPLX2, CPLX3, CPN2, CPNE8, CPPED1, CPQ, CPSF1, CPSF4, CPT1A, CPVL, CR2, CRABP2, CRB2, CRB3, CRCP, CREB3L1, CREB3L4, CREBL2, CREBRF, CRELD1, CRELD2, CRISPLD1, CRK, CRLF1, CROCC,
CROCCP3, CRY1, CRY2, CRYAA, CRYBB2P1, CRYBG1, CS, CSF1, CSF2, CSF3, CSK, CSNK1E, CSNK2A3, CSRNP1, CST1, CST3, CST5, CST8, CSTB, CT45A1, CT45A2, CT45A3, CT45A5, CT45A6, CTAGE15,
CTAGE4, CTAGE6, CTAGE9, CTCF, CTDNEP1, CTDP1, CTDSP1, CTF1, CTHRC1, CTIF, CTNNBL1, CTNS, CTPS2, CTR9, CTSA, CTSB, CTSD, CTSLP8, CTSV, CTTN, CTU2, CUEDC2, CUL3, CUL4A, CUL5,
CUL9, CUTA, CUX1, CWC25, CXADRP2, CXCL13, CXCL2, CXXC1, CYB561, CYB5D1, CYB5R1, CYB5R5, CYBA, CYC1, CYCS, CYP17A1, CYP1A1, CYP20A1, CYP27A1, CYP2D6, CYP2D7, CYP2U1, CYP2W1, CYP3A43, CYP4F11,
CYP4F2, CYP4F22, CYP4F35P, CYP4V2, CYP51A1, CYRIB, CYSRT1, CYSTM1, CYTH2, CYTH3, CYTIP, CYTOR, D2HGDH, DACT3, DAD1, DAGLA, DAGLB, DANCR, DARS1, DAZAP1, DAZAP2, DBF4, DBI, DBIL5P, DBP,
DCAF1, DCAF10, DCAF11, DCAF13, DCAF15, DCAF17, DCAF5, DCAF8L2, DCAKD, DCBLD1, DCK, DCLRE1A, DCP1A, DCP1B, DCPH1, DCTD, DCTN4, DCTN5, DCTPP1, DCUN1D3, DCUN1D4, DCXR, DDAH2, DDB1, DDB2,
DDI2, DDIT3, DDIT4, DDN, DDOST, DDTL, DDX10, DDX11, DDX11L10, DDX11L2, DDX12P, DDX18, DDX20, DDX21, DDX31, DDX39A, DDX3X, DDX42, DDX49, DDX5, DDX51, DDX54, DDX55, DDX59, DEAF1,
DECR2, DEF8, DEFB1, DEK, DENND10, DENND10P1, DENND1A, DENND4B, DENND5B, DENND6A, DENR, DEPDC1, DEPDC1B, DEPDC4, DEPDC7, DEPP1, DERA, DERL1, DESI1, DESI2, DFFA, DFFB, DGAT2, DGCR5, DGCR6,
DGCR6L, DGKG, DGKH, DGLUCY, DHCR7, DHDDS, DHODH, DHPS, DHRS12, DHRS13, DHRS2, DHRS4L1, DHRS4L2, DHX29, DHX30, DHX33, DHX34, DHX35, DHX37, DHX38, DHX58, DHX9, DIABLO, DIAPH1, DIAPH2,
DIDO1, DIMT1, DIP2B, DIP2C, DIP2C-AS1, DIS3L2, DKC1, DLEU2, DLG1, DLG2, DLX2, DMAC1, DMAC2, DMAC2L, DMAP1, DMKN, DNA2, DNAAF1, DNAAF10, DNAAF19, DNAAF5, DNAH10, DNAH14, DNAH7, DNAI2,
DNAJA2, DNAJA3, DNAJB1, DNAJB11, DNAJB12, DNAJB14, DNAJB6, DNAJB9, DNAJC11, DNAJC12, DNAJC13, DNAJC16, DNAJC18, DNAJC2, DNAJC22, DNAJC3, DNAJC30, DNAJC5, DNAJC5B, DNAJC6, DNAJC7, DNAJC8, DNAJC9, DNAJC9-AS1, DNASE1L1,
DNASE1L3, DNASE2, DNLZ, DNM1P41, DNM1P46, DNPEP, DNPH1, DNTTIP1, DOCK1, DOCK6, DOCK9, DOHH, DOK4, DOLK, DOP1A, DOP1B, DORIP1, DPAGT1, DPH1, DPH2, DPH6, DPH7, DPP3, DPP4, DPP9,
DPY19L2P2, DPY19L2P3, DPY19L3, DPY19L4, DRAP1, DRC10, DRC3, DRC4, DRC9, DRG2, DROSHA, DSC2, DSP, DSTN, DSTYK, DTD2, DTNA, DTNBP1, DTWD1, DTWD2, DTX2, DTX3, DTYMK, DUS1L, DUS3L,
DUS4L, DUSP1, DUSP14, DUSP15, DUSP28, DUSP3, DUSP4, DUSP5P1, DUSP7, DUSP8, DUX4, DUX4L2, DUX4L3, DUX4L4, DUX4L5, DUX4L6, DUX4L7, DUX4L8, DVL1, DVL2, DXO, DYM, DYNC1H1, DYNC1I2, DYNLT2,
DYRK1A, DYRK1B, DYRK3, DZIP1, E2F1, E2F3, E2F4, E2F5, E2F6, EAPP, EARS2, EBNA1BP2, EBP, ECD, ECE2, ECH1, ECHDC1, ECSIT, EDEM1, EDEM2, EDEM3, EEA1, EEF1AKMT3, EEF1B2, EEF1D,
EEF1E1, EEF1E1-BLOC1S5, EEF2, EEF2K, EEF2KMT, EEPD1, EFCAB10, EFCAB12, EFCAB13, EFCAB7, EFEMP2, EFL1, EFNA1, EFNA2, EFNA5, EFTUD2, EGFL7, EGLN2, EGLN3, EGR1, EI24, EIF1, EIF1AX, EIF1B, EIF2AK1,
EIF2B1, EIF2B2, EIF2B3, EIF2B4, EIF2B5, EIF2S1, EIF3A, EIF3B, EIF3C, EIF3CL, EIF3F, EIF3K, EIF4A1, EIF4A3, EIF4B, EIF4E, EIF4E2, EIF4EBP1, EIF4EBP2, EIF4EBP3, EIF4G1, EIF4H, EIF5, EIF5A, EIF5A2,
EIF5B, EIPR1, ELAC1, ELAC2, ELAVL3, ELF1, ELF3, ELFN1, ELK1, ELL, ELL3, ELMO2, ELOA3BP, ELOA3P, ELOF1, ELOVL4, ELOVL5, ELOVL7, ELP2, ELP3, ELP4, ELP5, EMBP1, EMC1, EMC2,
EMC7, EMC9, EME1, EML4, EML6, EMX1, ENAH, ENC1, ENKD1, ENKUR, ENO1, ENO1-AS1, ENO2, ENO3, ENOPH1, ENOSF1, ENOX2, ENPP3, ENPP7, ENSA, ENTPD2, ENTPD3-AS1, ENTPD6, ENTPD8, ENTR1,
EOGT, EP300, EP400, EP400P1, EPAS1, EPB41, EPB41L4B, EPC1, EPG5, EPHX2, EPM2A, EPM2AIP1, EPO, EPOP, EPOR, EPS8L2, ERC2-IT1, ERCC6, ERF, ERI1, ERICH1, ERLIN1, ERLIN2, ERMARD, ERMP1,
ERP29, ERVMER34-1, ESCO1, ESCO2, ESD, ESF1, ESRP2, ESRRA, ESYT1, ESYT3, ETF1, ETFA, ETFDH, ETNK1, ETS2, ETV1, EWSR1, EXD2, EXD3, EXOC1, EXOC3L1, EXOC3L4, EXOC4, EXOSC1, EXOSC2,
EXOSC4, EXOSC5, EXOSC6, EXOSC8, EXTL2, EXTL3, EZH1, F2, F7, FAABTP, FAAP100, FAAP20, FAAP24, FABP3, FADD, FADS1, FADS3, FADS6, FAF1, FAH, FAHD1, FAHD2A, FAHD2B, FAM111A, FAM114A2,
FAM117A, FAM117B, FAM120C, FAM131C, FAM133B, FAM138A, FAM138B, FAM138C, FAM138D, FAM138E, FAM138F, FAM13A, FAM13B, FAM149B1, FAM161A, FAM162A, FAM167B, FAM168B, FAM171B, FAM174C, FAM180B, FAM182B, FAM185A, FAM193B, FAM197Y2,
FAM201A, FAM215A, FAM216A, FAM222A, FAM224A, FAM224B, FAM225A, FAM225B, FAM227B, FAM241B, FAM24A, FAM27B, FAM27C, FAM3A, FAM3C, FAM41C, FAM47E, FAM47E-STBD1, FAM50A, FAM53C, FAM66A, FAM66B, FAM66C, FAM66D, FAM66E,
FAM76A, FAM76B, FAM78A, FAM78B, FAM81A, FAM86B1, FAM86B2, FAM86C1P, FAM86C2P, FAM86DP, FAM86EP, FAM86FP, FAM86HP, FAM90A1, FAM90A25P, FANCA, FANCB, FANCC, FARP2, FARSA, FARSB, FASN, FASTKD1, FASTKD4, FAXDC2,
FBF1, FBLL1, FBLN7, FBXL13, FBXL14, FBXL15, FBXL17, FBXL2, FBXL22, FBXL5, FBXL8, FBXO10, FBXO11, FBXO15, FBXO17, FBXO25, FBXO27, FBXO31, FBXO32, FBXO33, FBXO4, FBXO5, FBXW4, FBXW5, FBXW8,
FCGR2A, FCGRT, FCHSD2, FCSK, FDFT1, FDPS, FDX2, FDXR, FEM1A, FEN1, FER, FER1L6-AS1, FERMT2, FERMT3, FERRY3, FES, FFAR2, FGD6, FGF11, FGF2, FGF7P3, FGF7P6, FGFR4, FGG, FGGY,
FHIP1A, FHIT, FHOD1, FIG4, FIP1L1, FIS1, FITM2, FJX1, FKBP11, FKBP2, FKBP5, FKBP6, FKBP8, FKBP9, FKBPL, FLAD1, FLCN, FLII, FLJ13224, FLJ25758, FLJ36777, FLJ39080, FLJ42351, FLJ42627, FLJ43681,
FLNA, FLRT1, FLVCR1, FLVCR1-DT, FLVCR2, FLYWCH1, FMC1, FMNL3, FMO4, FMR1, FN3K, FNBP1, FNDC3B, FNDC4, FNDC8, FNIP1, FNIP2, FNTA, FOS, FOSB, FOSL1, FOSL2, FOXA2, FOXA3, FOXD1,
FOXD3, FOXD4L3, FOXD4L4, FOXD4L5, FOXD4L6, FOXE1, FOXJ3, FOXK1, FOXK2, FOXM1, FOXN2, FOXO1, FOXO3, FOXP4, FOXRED1, FOXRED2, FPGS, FRA10AC1, FRAS1, FRAT2, FRG1, FRG1BP, FRS3, FRY, FST,
FSTL3, FTCD, FTCDNL1, FTH1, FTL, FTO, FUBP3, FUCA2, FUNDC2, FUOM, FUT1, FUT2BP, FUT6, FXN, FXR1, FXYD1, FYB2, FZD1, FZD4, FZD5, FZD9, G3BP2, G6PC3, GAA, GAB2,
GABARAP, GABARAPL1, GABARAPL2, GADD45B, GADD45G, GALE, GALK1, GALK2, GALM, GALNS, GALNT11, GALNT2, GALP, GALT, GAMT, GAN, GANC, GAPDH, GAPVD1, GAR1, GAREM2, GARS1, GAS2, GAS2L3, GAS5,
GATA4, GATA5, GATAD1, GATB, GATD1, GATD3, GBA1LP, GBX2, GCAT, GCDH, GCFC2, GCGR, GCHFR, GCKR, GCLC, GCNT3, GCSH, GDF1, GDF15, GDF5, GDI2, GDPD3, GDPD5, GDPGP1, GEM,
GEMIN4, GEMIN5, GEMIN7, GEMIN8, GET3, GET4, GFI1B, GFM1, GFOD2, GFPT1, GGA2, GGA3, GGACT, GGCT, GGN, GGNBP2, GGT3P, GGT5, GGT6, GGT8P, GGTLC1, GGTLC2, GH2, GHDC, GHITM,
GID4, GID8, GIGYF2, GIMAP2, GIN1, GINS1, GIPC1, GIT1, GIT2, GJB2, GJC3, GK, GKAP1, GLA, GLB1, GLDC, GLMP, GLOD4, GLRX, GLRX5, GLS, GLS2, GLT8D1, GLUD1, GLUL,
GLYR1, GM2A, GMEB2, GMFB, GMNN, GMPPA, GMPPB, GNA13, GNAI1, GNAI3, GNAS-AS1, GNAZ, GNB1L, GNB2, GNG4, GNL2, GNL3, GNL3L, GNLY, GNPDA1, GNPDA2, GNPTG, GNRHR2, GNS, GOLGA2,
GOLGA5, GOLGA6A, GOLGA6B, GOLGA6C, GOLGA6D, GOLGA6L10, GOLGA6L5P, GOLGA6L9, GOLGA8CP, GOLGA8DP, GOLGA8EP, GOLGA8F, GOLGA8G, GOLIM4, GOLT1A, GOPC, GPAT2, GPAT4, GPATCH3, GPATCH4, GPC2, GPC3, GPCPD1, GPD1, GPHA2,
GPHRA, GPN3, GPR132, GPR137B, GPR137C, GPR160, GPR17, GPR176, GPR31, GPR32, GPRASP3, GPRC5C, GPS1, GPS2, GPSM2, GPX1, GPX4, GRAMD1A, GRAP, GRAPL, GRB2, GRB7, GRHPR, GRID1, GRIK4,
GRINA, GRK3, GRK4, GRN, GRPEL2, GRSF1, GSE1, GSK3A, GSPT1, GSS, GSTA4, GSTCD, GSTM3, GSTP1, GTF2A1, GTF2B, GTF2E2, GTF2H1, GTF2H2, GTF2H2B, GTF2H2C, GTF2H2C_2, GTF2H3, GTF2H5, GTF2IP1,
GTF2IRD1, GTF2IRD2, GTF2IRD2B, GTF3A, GTF3C2, GTF3C4, GTF3C6, GTPBP1, GTPBP10, GTSF1L, GUCA1A, GUCY1A2, GUCY1B2, GUCY2C, GUCY2GP, GUF1, GUK1, GUSB, GUSBP1, GUSBP11, GUSBP15, GUSBP2, GUSBP3, GUSBP4, GUSBP9,
GYG1, H1-10, H1-10-AS1, H1-4, H1-5, H2AC12, H2AC13, H2AC14, H2AC15, H2AC16, H2AC18, H2AC19, H2AC20, H2AC21, H2AC6, H2AC8, H2AZ1, H2AZ2, H2BC10, H2BC12, H2BC13, H2BC14, H2BC15, H2BC18, H2BC20P,
H2BC21, H2BC4, H2BC5, H2BC6, H2BC8, H2BP1, H3-3A, H3-3B, H3-4, H3C10, H3C13, H3C14, H3C15, H3C8, H3P6, H4C11, H4C12, H4C14, H4C15, H4C2, H4C3, H4C8, H4C9, HAAO, HABP4
